# NR3C2 (nuclear receptor subfamily 3 group C member 2)

Organism: Homo sapiens
Source: TFLink, small-scale evidence

Targets (8):
- CD40 (CD40 molecule): inferred by curator [TRRUST]; PMID 29087512, 16179010
- CABIN1 (calcineurin binding protein 1): inferred by curator [TRRUST]; PMID 29087512, 22345406
- EGFR (epidermal growth factor receptor): inferred by curator [TRRUST]; PMID 29087512, 17692454
- CCR5 (C-C motif chemokine receptor 5): inferred by curator [TRRUST]; PMID 11751947, 29087512
- CCR6 (C-C motif chemokine receptor 6): inferred by curator [TRRUST]; PMID 11751947, 29087512
- LCN2 (lipocalin 2): inferred by curator [TRRUST]; PMID 22469622, 29087512
- ATP1B1 (ATPase Na+/K+ transporting subunit beta 1): electrophoretic mobility shift assay, inferred by curator [HTRI, KEGG_via_DoRothEA, TRRUST]; PMID 27899662, 9694812, 29087512, 22900683, 11216640
- CCRL2 (C-C motif chemokine receptor like 2): inferred by curator [TRRUST]; PMID 11751947, 29087512
